Phenotype: Urethrocele
Species: Homo sapiens
Database: Human Phenotype Ontology gene annotations
Description: The prolapse of the female urethra into the vagina.
Identifier: HP:0100821
Parent terms: is a Abnormality of the urethra; is a Pelvic organ prolapse

Genes with this phenotype in their diseases (1):
- NSD1 (nuclear receptor binding SET domain protein 1): Sotos syndrome (OMIM:117550, 1/8)
